# GTP binding

Organism: Candida dubliniensis CD36
Source: Gene Ontology annotations
Aspect: molecular function
Evidence codes: IEA electronic annotation

Binding to GTP, guanosine triphosphate.

Genes annotated directly: enables, IEA (65):
- RAC1 (Rho family GTPase)
- IFM1 (translation initiation factor 2)
- GPA2 (guanine nucleotide-binding protein subunit alpha)
- CD36_65180 (uncharacterized protein)
- ARF2 (Arf family GTPase)
- YPT1 (Rab family GTPase)
- SPR3 (septin)
- GSP1 (Ran GTPase)
- EFT2 (elongation factor 2)
- SRP54 (RNA-binding signal recognition particle subunit)
- RHB1 (putative GTPase)
- RAS2 (Ras2p)
- ARL3 (Arf family GTPase)
- TEM1 (Ras family GTPase)
- CD36_73920 (ribosome dissociation factor GTPase)
- SPR28 (Spr28p)
- CD36_54500 (uncharacterized protein)
- ARF3 (Arf3p)
- SRP101 (Signal recognition particle receptor subunit alpha)
- CD36_15760 (uncharacterized protein)
- YBN5 (Obg-like ATPase)
- CD36_12130 (uncharacterized protein)
- YPT31 (Rab family GTPase)
- ARL1 (Arf family GTPase)
- RAS1 (Ras family GTPase)
- RIA1 (GTPase)
- RHO2 (Rho family GTPase)
- VPS1 (dynamin-like GTPase)
- CD36_45730 (RNA-binding GTPase)
- CD36_00840 (ERMES complex Ca(2+)-binding regulatory GTPase)
- MEF2 (Mef2p)
- SRB1 (mannose-1-phosphate guanylyltransferase)
- RSR1 (Ras family GTPase)
- CDC42 (Rho family GTPase)
- NOG2 (putative GTPase)
- ADE12 (adenylosuccinate synthase)
- TUB1 (alpha-tubulin)
- CD36_09240 (uncharacterized protein)
- CDC10 (septin)
- CD36_62410 (putative GTPase)
- VPS21 (Rab family GTPase)
- RHO1 (Rho family GTPase)
- MTG1 (putative GTPase)
- NOG1 (putative GTPase)
- DNM1 (dynamin-related GTPase)
- GTR1 (Rag GTPase)
- YPT53 (Rab family GTPase)
- SNU114 (U5 snRNP GTPase)
- YPT72 (Rab family GTPase)
- TUF1 (translation elongation factor Tu)
- YPT7 (Ypt7p)
- TUB2 (beta-1 tubulin)
- CD36_10850 (uncharacterized protein)
- CAG1 (guanine nucleotide-binding protein subunit alpha)
- CRL1 (Rho family GTPase)
- SUP35 (translation termination factor GTPase eRF3)
- CD36_32020 (Rab family GTPase)
- CD36_20590 (GTPase)
- MTG2 (putative GTPase)
- YPT52 (Rab family GTPase)
- CD36_42880 (dynamin-related GTPase)
- ARF1 (Arf1p)
- TUB4 (gamma-tubulin)
- CD36_02220 (Arf family GTPase)
- SAR1 (Arf family GTPase)

Identifier: GO:0005525
Parent terms: is a guanyl ribonucleotide binding; is a purine ribonucleoside triphosphate binding; is a anion binding
